Gene set: abnormal vestibulocochlear nerve morphology
Species: Mus musculus (genes given as human orthologs)
Database: Harmonizome dataset MPO Gene-Phenotype Associations
Description: any structural anomaly in the composite sensory nerve innervating the receptor cells of the membranous labyrinth; it consists of two major, anatomically and functionally distinct components, each of which have different central connections: the vestibular nerve and the cochlear nerve (Mammalian Phenotype Ontology, MP_0001072)
Link: http://www.informatics.jax.org/searches/Phat.cgi?id=MP:0001072
Set type: phenotype
Association: gene-phenotype associations from phenotyping studies of knockout mice
Measurement: association by various assays depending on phenotype

Genes (20):
NTRK2, NRP1, SOD1, CHD7, TBX10, GABRB3, PAX2, LAMA2, CACNA1D, HOXA1, EYA1, ERBB4, ATP2B2, KCNJ10, TBX1, OTULIN, IGF1, ADGRG6, NTRK3, BDNF
